# nicotinamide-nucleotide adenylyltransferase activity

Organism: Bos taurus
Source: Gene Ontology annotations
Aspect: molecular function
Evidence codes: IBA biological aspect of ancestor; IEA electronic annotation; ISS sequence or structural similarity

Catalysis of the reaction: beta-nicotinamide D-ribonucleotide + ATP + H+ = diphosphate + NAD+.

Genes annotated directly (3):
- G5E6K1: enables, IEA
- NMNAT1 (nicotinamide nucleotide adenylyltransferase 1): enables, IEA; ISS; IBA
- NMNAT2 (nicotinamide nucleotide adenylyltransferase 2): enables, IEA; ISS; IBA

Identifier: GO:0000309
Synonyms: ATP:nicotinamide-nucleotide adenylyltransferase activity
Parent terms: is a adenylyltransferase activity
